SAR-20347
Homo sapiens, DGIdb

Targets (4):
- JAK1 (Janus kinase 1): inhibitor; GuideToPharmacology
- JAK2 (Janus kinase 2): inhibitor; GuideToPharmacology
- JAK3 (Janus kinase 3): inhibitor; GuideToPharmacology
- TYK2 (tyrosine kinase 2): inhibitor; GuideToPharmacology
